# Ganglioside GT2 (d18:0/18:1(11Z))

Organism: Homo sapiens
Source: Harmonizome dataset HMDB Metabolites of Enzymes
Set type: metabolite
Association: protein-metabolite associations by manual literature curation
Measurement: association by literature curation

Genes (39):
- B3GALT5 (beta-1,3-galactosyltransferase 5)
- B3GNT5 (UDP-GlcNAc:betaGal beta-1,3-N-acetylglucosaminyltransferase 5)
- CD1A (CD1a molecule)
- CD1B (CD1b molecule)
- CD1C (CD1c molecule)
- CD1D (CD1d molecule)
- CD1E (CD1e molecule)
- CPTP (ceramide-1-phosphate transfer protein)
- GBA2 (glucosylceramidase beta 2)
- GBGT1 (globoside alpha-1,3-N-acetylgalactosaminyltransferase 1 (FORS blood group))
- GLTP (glycolipid transfer protein)
- GLTPD2 (glycolipid transfer protein domain containing 2)
- GM2A (ganglioside GM2 activator)
- GPAA1 (glycosylphosphatidylinositol anchor attachment 1)
- LBP (lipopolysaccharide binding protein)
- NPC2 (NPC intracellular cholesterol transporter 2)
- PIGA (phosphatidylinositol glycan anchor biosynthesis class A)
- PIGB (phosphatidylinositol glycan anchor biosynthesis class B)
- PIGC (phosphatidylinositol glycan anchor biosynthesis class C)
- PIGF (phosphatidylinositol glycan anchor biosynthesis class F)
- PIGG (phosphatidylinositol glycan anchor biosynthesis class G (EMM blood group))
- PIGH (phosphatidylinositol glycan anchor biosynthesis class H)
- PIGK (phosphatidylinositol glycan anchor biosynthesis class K)
- PIGL (phosphatidylinositol glycan anchor biosynthesis class L)
- PIGM (phosphatidylinositol glycan anchor biosynthesis class M)
- PIGN (phosphatidylinositol glycan anchor biosynthesis class N)
- PIGO (phosphatidylinositol glycan anchor biosynthesis class O)
- PIGP (phosphatidylinositol glycan anchor biosynthesis class P)
- PIGQ (phosphatidylinositol glycan anchor biosynthesis class Q)
- PIGS (phosphatidylinositol glycan anchor biosynthesis class S)
- PIGT (phosphatidylinositol glycan anchor biosynthesis class T)
- PIGU (phosphatidylinositol glycan anchor biosynthesis class U)
- PIGV (phosphatidylinositol glycan anchor biosynthesis class V)
- PIGW (phosphatidylinositol glycan anchor biosynthesis class W)
- PIGX (phosphatidylinositol glycan anchor biosynthesis class X)
- PIGY (phosphatidylinositol glycan anchor biosynthesis class Y)
- PIGZ (phosphatidylinositol glycan anchor biosynthesis class Z (Gwada blood group))
- PLEKHA8 (pleckstrin homology domain containing A8)
- PLEKHA8P1 (pleckstrin homology domain containing A8 pseudogene 1)

Link: http://www.hmdb.ca/metabolites/HMDB12026
